Vesicle-mediated transport
Homo sapiens, Harmonizome dataset Reactome Pathways 2024

A cellular transport process in which transported substances are moved in membrane-bounded vesicles; transported substances are enclosed in the vesicle lumen or located in the vesicle membrane. The process begins with a step that directs a substance to the forming vesicle, and includes vesicle budding and coating. Vesicles are then targeted to, and fuse with, an acceptor membrane. (Gene Ontology, GO_0016192)

Link: https://reactome.org/PathwayBrowser/#/R-HSA-5653656
Set type: pathway
Association: protein-pathway associations from curated pathways
Measurement: association by literature curation

Genes (673):
SCFD1, COL1A1, HBB, DNM1, PRKAG3, MYH9, MAN2A1, GALNT1, TSC1, ACTG1, ARPC1A, COG3, KIF25, DENND1B, PRKAG2, TUBB4A, TFRC, SYT8, GAK, SYT9, BLOC1S4, NECAP1, COL3A1, RAB36, ACTR10,
TXNDC5, IGL, RAB11A, RAB12, CTTN, DYNC1I2, YWHAQ, PAFAH1B2, COL1A2, GOSR1, SNAP23, SORT1, GJD3, GNS, BIN1, KIF15, RAB27A, CALM1, GBF1, GJB5, SCGB3A2, BLOC1S1, CNIH3, CPD, AVPR2,
VAMP2, COPS3, KIF3C, AMPH, TOR1A, DENND1C, SEC24A, ARFGAP1, YWHAB, MVB12B, RAB27B, EXOC1, SH3D19, CLTB, TUBB4B, YWHAH, RIN2, GRB2, ANK1, KIF21A, SH3KBP1, RAB33B, KIF1C, EXOC2, KDELR1,
MAN1C1, TBC1D10A, TMEM115, KDELR2, AGTR1, EPGN, GDI2, VPS53, KIF12, SH3GL2, RAB5A, KIF18B, KIF2C, KLC1, AGPAT3, VPS4B, HIP1R, AP1M2, SEC22A, CLTC, AP4M1, COPZ1, TMED10, SEC22B, DENND4C,
TRAPPC2, CHRM2, CYTH4, VPS52, TRIP10, AAK1, FOLR1, PAFAH1B1, DYNC1I1, COPS7B, SH3GL3, TOR1B, CLINT1, SEC31B, GDI1, TBC1D7, TMF1, VPS25, NSF, CD55, YWHAZ, RAB38, SURF4, CHM, CHMP2B,
GJB1, TBC1D10B, DYNC1H1, RINL, PPP6R1, CTSZ, CHMP5, CD59, YWHAG, ITSN2, RAB41, NAPA, CHMP3, RIN3, KIF1A, KLC2, KLC3, IGH, DENND2B, AP1S1, YKT6, RAB10, F5, SPTAN1, SPTBN1,
HSPA8, BLOC1S3, CD163, DYNLL2, WNT5A, LNPEP, AP2A2, NAA38, COLEC11, CD3D, SPTBN4, ACTR2, COPG1, VPS37D, KIF18A, FCHO2, SEC16B, DENND6B, PLA2G6, CNIH2, NAPG, ULK1, ALPP, VPS45, TUBA1B,
GJA3, SNAP29, DCTN1, ARPC4, SEC24D, SCARF1, COPB1, COPA, ARF6, FZD4, ADRB2, TRAPPC8, NAA35, NAPB, WASL, PPP6R3, SEC13, IGF2R, PLA2G4A, USE1, GOLGB1, APOB, AP2B1, STX18, AREG,
MIA2, COG4, FNBP1L, DNM2, CLTA, STX16, KIF26A, GRIA1, UBAP1, CHMP4C, CLVS2, EXOC7, TMED9, KIF26B, CAPZB, EPN1, OCRL, TRAPPC4, MON1B, SAR1B, RAB30, RAB21, BTC, SEC31A, DAB2,
DENND6A, BICD1, JCHAIN, COLEC12, SEC24B, OPTN, AP4B1, PACSIN3, MON1A, SEC22C, BET1L, CHMP6, AKT3, TRAPPC10, RAB18, RIC1, CYTH2, VPS37A, C2CD5, RAB7A, TBC1D13, UBB, LDLRAP1, CHMP4B, INS,
APOA1, YIPF6, RAB3IL1, RABEP1, CLVS1, APOL1, RAB1B, GJB7, USO1, TUBB2A, AMBP, VPS4A, CD3G, GOLGA5, HPS1, EREG, LRP1, GJD2, GJA1, SGIP1, CD4, SYNJ1, STAM, STX10, KIAA0319,
UBQLN2, MIA3, IL7R, GGA3, GOLGA2, ARPC3, NAA30, STX17, MAP1LC3B, TBC1D8B, EXOC5, KIF5A, RIN1, LMAN2L, ASPSCR1, SYS1, TUBAL3, KIF4A, RAB31, GOLGA4, RHOBTB3, AP1S3, VTA1, VPS54, HP,
COPS5, GABARAP, TUBA4B, KIFC2, CYTH3, HPS4, TUBB8, DCTN3, PIK3C2A, TBC1D1, LDLR, COG6, KIFAP3, HGS, TMED3, SCARB2, RALGAPB, PRKAB1, COG1, DENND2C, PRKAB2, TUBB6, GABARAPL2, COPB2, KIF4B,
GORASP1, HIP1, DCTN4, STX5, SYT1, COPS6, VPS37C, PUM1, SNX5, TSC2, LOC102723407, DENND5A, CAPZA3, STX6, COL4A2, COG8, AP1G1, KIF2B, TBC1D3, CD36, SAA1, DENND5B, TACR1, AP2S1, NECAP2,
PREB, CHMP7, ALB, PICALM, F8, GOSR2, ACBD3, VAMP8, RAB5C, CLTCL1, STON2, TJP1, CTSC, SNF8, AKT1, SYNJ2, GJA5, SLC18A3, KIF19, SNAPIN, M6PR, VPS37B, CHML, HPX, TBC1D16,
AP1B1, HYOU1, RPS27A, RAB9A, MAN2A2, GALNT2, ARL1, APP, KIF5B, GJC1, RINT1, KIF3B, ALS2CL, EPS15, KIF2A, AP1G2, ARFIP2, TRAPPC5, LRP2, MAN1A2, GJA9, ARFRP1, EPS15L1, GGA2, RACGAP1,
CYTH1, DENND2A, VPS36, VAMP4, HPR, PACSIN2, MADD, DNM3, TRAPPC1, SRC, ITSN1, MYO1C, TGOLN2, TUBA4A, TRAPPC6B, SPTBN5, VAMP3, AP3S1, RAB13, CSNK1D, UBA52, RAB3GAP1, KIF1B, FCHO1, TRAPPC3,
RAB11B, AP1M1, NBAS, TBC1D24, TRIP11, SPARC, ACTB, SFN, DENND3, TMED7, FTL, RAB5B, BLOC1S6, COL4A1, RAB39A, RGP1, SPTA1, TUBA3E, AVP, EGFR, ZW10, SCARB1, DENND1A, SPTBN2, TUBA8,
COPS7A, KIF9, VPS28, TRAPPC13, GJB2, SYTL1, STAB1, COPG2, EXOC4, CALR, RABEPK, PRKAG1, SSC5D, GRK2, IGLL5, TRAPPC12, MAN1A1, EPN2, TMED2, SBF1, FTH1, AP3B1, ARPC5, KIF22, PAFAH1B3,
TBC1D25, SNX2, POLG, TBC1D2, APOE, KIF16B, RAB3GAP2, TBC1D17, RAB33A, CUX1, GJB3, SYT11, SPTB, SNAP91, ANK2, RAB6A, UBC, EXOC3, RAB1A, GJA8, ARPC2, TUBB3, STAM2, GRK3, VTI1A,
CAPZA2, STXBP3, BET1, EXOC8, SYT2, CAPZA1, YWHAE, TRAPPC9, KLC4, KIF20B, DENND4A, GAPVD1, TRAPPC6A, PRKAA2, KIF6, SNX18, ANKRD28, GJA10, CCZ1, GCC1, SEC23A, STX4, EXOC6, TPD52L1, CBL,
RAB39B, REPS2, KIF13B, COG2, HSP90B1, COL7A1, COPS2, TBC1D10C, NEDD8, COG7, COPS8, GPS1, HSP90AA1, AP4E1, ARFGAP3, TF, TUBA1C, SNX9, CHMP2A, MSR1, GJA4, LMAN1, CCZ1B, TUBB2B, TBC1D4,
RAB9B, TGFA, GJB6, MVB12A, COG5, RAC1, SLC2A4, AP1S2, LMAN1L, ARRB1, SLC2A8, KIFC1, CNIH1, RAB43, ACTR1A, AGFG1, AP2M1, RAB35, SCARA5, FNBP1, RABGEF1, TRAPPC2L, CENPE, ARRB2, EGF,
DENND2D, TRAPPC11, ARF3, RHOQ, TPD52, SBF2, SH3GL1, VAMP7, DVL2, GOLIM4, KDELR3, VPS51, TUBA3C, COPE, RAB32, TFG, TBC1D15, REPS1, ANK3, SERPINA1, RALA, DCTN2, KIF27, DYNLL1, GOLGA1,
PLIN3, DCTN5, STON1, CFTR, TSG101, GJC2, RAB14, MARCO, ACTR3, KIF5C, ARF5, KIF3A, RALGAPA2, TUBA1A, SEC24C, TBC1D14, RAB7B, MYO6, ARF1, PACSIN1, RAB3IP, GGA1, HBEGF, GCC2, DNAJC6,
TUBB1, KIF23, STAB2, KIF20A, RAB8A, COPZ2, ANKRD27, KIF21B, ALS2, COPS4, GJB4, DCTN6, CHMP4A, RAB8B, AKT2, DYNC1LI2, TBC1D20, DTNBP1, SEC23IP, DNASE2, ARCN1, USP6NL, UBQLN1, RABGAP1, RAB3A,
RAB4A, RAB6B, BICD2, KIF11, TUBB8B, BNIP1, MASP1, SEC16A, DENND4B, MCFD2, AP2A1, HBA1, PPP6C, LMAN2, GJD4, AP4S1, PIP5K1C, MYO5A, DYNC1LI1, ARFGAP2, HSPH1, SCOC, ARF4
